# Selective Tooth Agenesis 10

Organism: Homo sapiens
Source: Rat Genome Database disease ontology annotations
Evidence codes: IAGP association of genotype and phenotype

Agenesis of multiple teeth of the permanent dentition caused by homozygous or compound heterozygous mutation in the TSPEAR gene on chromosome 21q22.

Genes annotated directly (1):
- TSPEAR (thrombospondin type laminin G domain and EAR repeats): IAGP from ClinVar; IAGP from OMIM; IAGP from ClinVar PMID:22678063; 3 more

Identifier: DOID:9003044
Synonyms: STHAG10
Parent terms: is a tooth agenesis
